Organism: Homo sapiens
Source: Enrichr library CCLE Proteomics 2020
Set type: proteins with high abundance in a cell line or tissue by mass spectrometry
Resource: https://portals.broadinstitute.org/ccle

Genes (381):
A2ML1 ABAT ABCA5 ABHD12 ACOT1 ACOT4 ACOT8 ACOX3 ACSF2 ADAP2 ADCY6 ADPRH AHNAK2 ALPP ANKMY2 ANKRD13C ANKRD30A ANKRD50 ANXA2 AP1B1 AP1G1 AP1M2 AP1S1 AP2A1 APBB1IP
APH1B APMAP APOL2 ARF4 ARFGEF2 ARFRP1 ARHGAP10 ARHGAP35 ARHGEF10L ARL1 ARLN ASAP3 ATL3 ATP6V1C2 ATXN3 B4GALT1 BHMT2 BIN1 BPNT2 BRDT C1GALT1 C1GALT1C1 CA5B CALCOCO1 CALCOCO2
CAMK2B CAMK2G CAPG CAPN1 CAPNS1 CAPS CCDC127 CCDC186 CD14 CD74 CDH8 CEP15 CEP162 CEP20 CHD9 CLMB CLPTM1 CMBL COL21A1 COL25A1 COQ8B CPNE1 CPNE2 CPNE6 CR1
CRABP2 CTBS CTIF CYC1 CYLD CYP4F3 CYP7B1 DDX60 DDX60L DENND2D DEPDC5 DGKA DHRS9 DLGAP1 DNAH2 DNAH5 DNAJC5 DNM3 DTWD1 DTX3L DUS2 EDEM2 EFR3A EHD1 EHD2
EIF2AK2 ELAVL2 ENDOD1 EPB41L1 EPB41L4A ERCC4 ESYT2 EXOC6B FAM151A FAP FASTK FASTKD3 FBXL6 FBXO17 FCGRT FERRY3 FHIP2A FHOD1 FLT3 FNIP1 FRMPD3 FUT1 GABARAPL2 GALC GALNT10
GALNT14 GALNT6 GALNT7 GBP1 GBP2 GBP3 GDE1 GDPD3 GFAP GFOD2 GGA2 GLG1 GLUL GNA15 GNAQ GOLPH3 GPAA1 GPR107 HELZ2 HENMT1 HHIPL2 HLA-A HLA-G HM13 HNRNPH3
HS2ST1 HSPA1L HYCC2 IFI35 IFI44 IFI44L IFI6 IFIT1 IFIT2 IFIT3 IFIT5 IFNGR1 IFT122 IRF1 IRF3 ISG15 IST1 ITGA4 ITGB1 ITPRIPL2 KCNMA1 KEAP1 KIAA2013 KIFC3 KLHL22
KLK5 KPNA6 KRIT1 LDAF1 LDOC1 LYRM1 MAN1B1 MAN2A2 MAP1LC3A MAP3K5 MAPKAP1 MARCHF6 MARVELD3 MGLL MICALL1 MICU1 MINPP1 MMAA MORC4 MPHOSPH9 MPV17L2 MT-CYB MTMR3 MTUS1 MUC1
MVK MX1 MX2 MYCL MYH4 MYO9B NAA40 NAGK NAIP NEDD4 NFAT5 NGLY1 NIPA2 NMI NPTX2 NRDC NTN4 OAS2 OAS3 OASL OCA2 OPA3 ORM2 OSBPL9 OTX2
PAQR3 PARP10 PARP12 PARP14 PARP9 PC PDXDC1 PDZD2 PEX11A PGM1 PHAF1 PHKB PIGT PIGW PIP4P1 PITPNM1 PLBD1 PLD2 PLEC PLIN4 PLPP3 POFUT1 POFUT2 POGLUT3 PON3
POR PPIC PPP1R13L PPP2R5E PPP3CA PPP3CB PPP3R2 PPP4R1 PRKACB PRKD2 PRRT3 PSMB10 PTGES PTP4A2 PTPDC1 PTPN2 PXMP4 PYCR3 RAB12 RAB27B RAB3GAP1 RAB6A RAB6C RAP2C RARA
REEP3 RGS19 RHBDD3 RHBDF1 RHOF RIGI RNF115 RNF139 RNF145 RRN3 RSPRY1 RUBCNL RXRA S100A10 SACM1L SAMD9 SAR1A SAR1B SCD5 SDC1 SDC4 SDHD SDK2 SEC24C SELENOM
SESTD1 SH3YL1 SI SKOR1 SLC16A7 SLC22A5 SLC25A17 SLC25A35 SLC27A6 SLC2A10 SLC35A2 SLC39A8 SLC44A2 SLC61A1 SLC71A1 SLC8A1 SLC9A7 SMDT1 SNTB2 SNX13 SNX29 SORCS2 SP6 SPRTN SRR
ST6GALNAC1 STAT1 STAT2 STEAP4 STK16 STK17B STK3 SUGCT SULT2B1 SYS1 TAOK3 TAX1BP1 TBCCD1 TCP11L1 TEX264 TGM2 TGOLN2 TIAM1 TK2 TM9SF4 TMEM115 TMEM134 TMEM165 TMEM238 TMEM245
TMEM267 TMF1 TRAF6 TRIM5 TRPC4 TSPOAP1 TTC7A TTPAL TUT1 TXNDC11 UBA7 UBE2L6 UBE3B UGT3A2 UNC13D UQCR10 USP18 USP53 UTRN VPS54 WWP2 YIPF1 YIPF2 ZBBX ZDHHC3
ZER1 ZFYVE27 ZKSCAN2 ZNF587 ZNF92 ZNFX1

Gene list: NCIH1650 LUNG TenPx11
